negative regulation of immunoglobulin mediated immune response
Homo sapiens, Harmonizome dataset GO Biological Process Annotations

Any process that stops, prevents, or reduces the frequency, rate, or extent of an immunoglobulin mediated immune response. (Gene Ontology, GO_0002890)

Link: http://amigo.geneontology.org/amigo/term/GO:0002890
Set type: biological process
Association: gene-biological process associations from curated gene annotations
Measurement: association by literature curation

Genes (9):
CR1 FOXJ1 PTPN6 C4BPB THOC1 NDFIP1 C4BPA BCL6 FOXP3
